# arginine metabolic process

Organism: Danio rerio
Source: Gene Ontology annotations
Aspect: biological process
Evidence codes: IBA biological aspect of ancestor; IEA electronic annotation

The chemical reactions and pathways involving arginine, 2-amino-5-(carbamimidamido)pentanoic acid.

Genes annotated directly (1):
- arg1 (arginase 1): involved in, IEA; IBA

Further genes annotated to more specific terms (5):
oat otc nos1 ass1 nags

Identifier: GO:0006525
Synonyms: arginine metabolism
Parent terms: is a amino acid metabolic process; is a carboxylic acid metabolic process
Child terms with annotated genes: L-arginine biosynthetic process (3); L-arginine catabolic process (3)
